Cajal body
Bos taurus, Gene Ontology annotations

A class of nuclear body, first seen after silver staining by Ramon y Cajal in 1903, enriched in small nuclear ribonucleoproteins, and certain general RNA polymerase II transcription factors; ultrastructurally, they appear as a tangle of coiled, electron-dense threads roughly 0.5 micrometers in diameter; involved in aspects of snRNP biogenesis; the protein coilin serves as a marker for Cajal bodies. Some argue that Cajal bodies are the sites for preassembly of transcriptosomes, unitary particles involved in transcription and processing of RNA.

Identifier: GO:0015030
Synonyms: coiled body
Parent terms: is a nuclear ribonucleoprotein granule
Aspect: cellular component
Evidence codes: IBA biological aspect of ancestor; IEA electronic annotation; ISS sequence or structural similarity

Genes annotated directly (12):
- AK6 (adenylate kinase 6): located in, ISS; IEA
- COIL (coilin): is active in, IBA | located in, IEA
- FBL (fibrillarin): is active in, IBA
- ICE2 (interactor of little elongation complex ELL subunit 2): located in, ISS
- LSG1 (large 60S subunit nuclear export GTPase 1): located in, IEA; ISS
- SIRAL1 (SIR2 antiphage like 1): located in, ISS; IEA
- SMN2 (survival of motor neuron 2, centromeric): located in, IEA; ISS | is active in, IBA
- TOE1 (target of EGR1, exonuclease): is active in, IBA | located in, IEA
- USPL1 (ubiquitin specific peptidase like 1): is active in, IBA | located in, IEA
- VRK1 (VRK serine/threonine kinase 1): located in, ISS; IEA
- WRAP53 (WD repeat containing antisense to TP53): is active in, IBA | located in, IEA; ISS
- ZPR1 (ZPR1 zinc finger): is active in, IBA | located in, ISS; IEA

Genes annotated directly: located in, IEA (29):
- ANGEL2 (angel homolog 2)
- ARIH1 (ariadne RBR E3 ubiquitin protein ligase 1)
- CDK2 (cyclin dependent kinase 2)
- DDX46 (DEAD-box helicase 46)
- DKC1 (dyskerin pseudouridine synthase 1)
- EFTUD2 (elongation factor Tu GTP binding domain containing 2)
- ELL (elongation factor for RNA polymerase II)
- HABP4 (hyaluronan binding protein 4)
- HINFP (histone H4 transcription factor)
- HMBOX1 (homeobox containing 1)
- HSPB7 (heat shock protein family B (small) member 7)
- ICE1 (interactor of little elongation complex ELL subunit 1)
- ISG20 (interferon stimulated exonuclease gene 20)
- LOC112447619 (small Cajal body-specific RNA 11)
- LSM10 (LSM10, U7 small nuclear RNA associated)
- MIR1839 (microRNA mir-1839)
- NHP2 (NHP2 ribonucleoprotein)
- NOP58 (NOP58 ribonucleoprotein)
- NPAT (nuclear protein, coactivator of histone transcription)
- OIP5 (Opa interacting protein 5)
- PHAX (phosphorylated adaptor for RNA export)
- PRPF31 (pre-mRNA processing factor 31)
- PRPF4 (pre-mRNA splicing tri-snRNP complex factor PRPF4)
- SART1 (spliceosome associated factor 1, recruiter of U4/U6.U5 tri-snRNP)
- SART3 (spliceosome associated factor 3, U4/U6 recycling protein)
- SMNDC1 (survival motor neuron domain containing 1)
- TGS1 (trimethylguanosine synthase 1)
- USH1G (USH1 protein network component sans)
- ZC3H8 (zinc finger CCCH-type containing 8)

Complexes and other annotated entities (4):
- microRNA mir-1940: located in, IEA
- lncRNA (ENSBTAG00000063579.1): located in, IEA
- scRNA (ENSBTAG00000048866.1): located in, IEA
- lncRNA (ENSBTAG00000066909.1): located in, IEA
